ITFG1
Homo sapiens, miEAA, NPInter mature

microRNAs (6):
hsa-miR-1298-5p, hsa-miR-185-3p, hsa-miR-23b-3p, hsa-miR-425-5p, hsa-miR-4644, hsa-miR-613
